# cellular senescence (GO:0090398)

Organism: Rattus norvegicus
Source: miEAA, GO Annotations indirect mature

microRNAs (9):
- rno-miR-320-3p
- rno-miR-378a-3p
- rno-miR-133a-5p
- rno-miR-30b-5p
- rno-miR-30a-5p
- rno-miR-34a-5p
- rno-miR-221-5p
- rno-miR-181a-5p
- rno-miR-30c-5p
